Organism: Homo sapiens
Source: Gene Ontology annotations
Aspect: biological process
Evidence codes: IDA direct assay; IEA electronic annotation; IMP mutant phenotype; ISS sequence or structural similarity

Genes annotated directly (6):
- WNT1 (Wnt family member 1): involved in, ISS; IEA
- COBL (cordon-bleu WH2 repeat protein): involved in, ISS; IEA
- FZD5 (frizzled class receptor 5): involved in, IDA PMID:12121999
- CHRD (chordin): involved in, IEA
- WNT7A (Wnt family member 7A): involved in, IMP PMID:16826533
- STIL (STIL centriolar assembly protein): involved in, ISS

Further genes annotated to more specific terms (25):
TDRKH HOXD8 TDRD6 WNT5A PLD6 SMAD6 DCANP1 CXXC4 TIFAB RIPPLY2 TASOR WT1 TDRD1 TDRD7 CRIPTO TBX3 NEUROG1 TDRD5 RIPPLY1 MESP2 SMAD2 BASP1 PTCH1 MESP1 TBXT

GO term: embryonic axis specification
The establishment, maintenance and elaboration of a pattern along a line or a point in an embryo.
Identifier: GO:0000578
Parent terms: is a axis specification; is a embryonic pattern specification
Child terms with annotated genes: zygotic specification of dorsal/ventral axis (3); anterior/posterior axis specification, embryo (18); neural plate axis specification (1); somite rostral/caudal axis specification (4)
